Disease: Rickets
Species: Homo sapiens
Database: DisGeNET, all sources
UMLS: C0035579
Class: Disease or Syndrome

Score 0.3 or more (4):
CYP27B1, VDR, PTH, PTH1R

Score 0.1 to 0.3 (27):
- FAM20C (FAM20C golgi associated secretory pathway kinase)
- PHEX (phosphate regulating endopeptidase X-linked)
- DMP1 (dentin matrix acidic phosphoprotein 1)
- CYP2R1 (cytochrome P450 family 2 subfamily R member 1)
- CLCN5 (Cl-/H+ antiporter 5)
- SLC34A3 (solute carrier family 34 member 3)
- MMP13 (matrix metallopeptidase 13)
- ALPL (alkaline phosphatase, biomineralization associated)
- SLC34A1 (solute carrier family 34 member 1)
- ATP7A (ATPase copper transporting alpha)
- BAAT (bile acid-CoA:amino acid N-acyltransferase)
- CTNS (cystinosin, lysosomal cystine transporter)
- EHHADH (enoyl-CoA hydratase and 3-hydroxyacyl CoA dehydrogenase)
- EPHX1 (epoxide hydrolase 1)
- HLA-DQA1 (major histocompatibility complex, class II, DQ alpha 1)
- HLA-DQB1 (major histocompatibility complex, class II, DQ beta 1)
- HNF4A (hepatocyte nuclear factor 4 alpha)
- OCRL (OCRL inositol polyphosphate-5-phosphatase)
- SLC4A1 (solute carrier family 4 member 1 (Diego blood group))
- FGF23 (fibroblast growth factor 23)
- TJP2 (tight junction protein 2)
- ADAMTS2 (ADAM metallopeptidase with thrombospondin type 1 motif 2)
- FARSB (phenylalanyl-tRNA synthetase subunit beta)
- PHGDH (phosphoglycerate dehydrogenase)
- PSAT1 (phosphoserine aminotransferase 1)
- HSD3B7 (hydroxy-delta-5-steroid dehydrogenase, 3 beta- and steroid delta-isomerase 7)
- RNU4ATAC (RNA, U4atac small nuclear)

Score below 0.1, mostly text-mined (41):
BGLAP, CASR, GC, HLA-DRB1, CLDN16, ADRA1A, ADRA2B, BRS3, CRP, CYP3A4, CYP24A1, DHCR7, SLC26A3, EDNRA, FGFR1, GH1, GPR42, GPT, IGF1, IGF2, CXCL8, LRP2, MCL1, MMP9, PRL,
SHOX, SLC20A2, SSTR4, TALDO1, TGM2, VEGFA, LPAR2, KL, ADIPOQ, RAPGEF5, CXCR6, SNX10, NADSYN1, CHDH, ACKR3, SFTPA1
